# glycosaminoglycan catabolic process (GO:0006027)

Organism: Mus musculus
Source: miEAA, GO Annotations indirect mature

microRNAs (25):
mmu-miR-1199-5p mmu-miR-136-5p mmu-miR-15a-5p mmu-miR-15b-5p mmu-miR-16-5p mmu-miR-181a-5p mmu-miR-1907 mmu-miR-1930-5p mmu-miR-195a-5p mmu-miR-3074-5p mmu-miR-3093-5p mmu-miR-3102-3p mmu-miR-322-5p mmu-miR-329-3p mmu-miR-340-5p mmu-miR-3473c mmu-miR-362-3p mmu-miR-466f-3p mmu-miR-466i-3p mmu-miR-466m-3p mmu-miR-466o-3p mmu-miR-497a-5p mmu-miR-539-5p mmu-miR-706 mmu-miR-7b-5p
